# Human papillomavirus 155 L2

Organism: Homo sapiens
Source: Enrichr library Virus-Host PPI P-HIPSTer 2020
Set type: human proteins that interact, or are predicted to interact, with a virus or viral protein
Resource: http://phipster.org/

Genes (9):
- AP1G2 (adaptor related protein complex 1 subunit gamma 2)
- AP1B1 (adaptor related protein complex 1 subunit beta 1)
- GGA1 (golgi associated, gamma adaptin ear containing, ARF binding protein 1)
- AP2A1 (adaptor related protein complex 2 subunit alpha 1)
- AP2B1 (adaptor related protein complex 2 subunit beta 1)
- AP1G1 (adaptor related protein complex 1 subunit gamma 1)
- GGA3 (golgi associated, gamma adaptin ear containing, ARF binding protein 3)
- GGA2 (golgi associated, gamma adaptin ear containing, ARF binding protein 2)
- AP2A2 (adaptor related protein complex 2 subunit alpha 2)
